Organism: Mus musculus (genes given as human orthologs)
Source: Harmonizome dataset Allen Brain Atlas Adult Mouse Brain Tissue Gene Expression Profiles
Set type: tissue
Association: gene-tissue associations by differential expression of gene across tissues
Measurement: gene expression by in situ hybridization

High expression (1034):
CD300C STMN2 GARIN1B TTF2 KDM6A TAF7L RAI2 WDR36 PIEZO1 ANKRD22 SPOP MPP7 VPS9D1 KIRREL3 DGLUCY RHPN2 ADCK2 TSNAXIP1 UGGT1 CIRSR RPGRIP1 PNPLA3 BPIFA2 CNTFR ANTXRL
NRN1L PADI3 PKLR MSANTD4 SCYL3 IFFO1 YIPF6 SAXO2 BRD10 RAD9A BPIFB2 NMNAT2 FAM91A1 SLC6A17 PHF3 KIF16B GMEB1 NAA30 PES1 SPACA9 PRR15 GRIN2C PLAAT1 MAX RAB5C
NMNAT1 ABCB10 PALS1 ASTN2 ANKRD53 HHEX F9 H4C16 CCDC63 TMEM186 BHLHA9 XKR5 MRPL3 NKAPL AGTR2 MARS2 NUP153 MMP20 RAD21 RPUSD4 RBMX TNMD TERT RAD23A LRRC18
H1-0 PEDS1 PPP1R10 COMMD7 TRIM17 APOL2 SP110 GPRC5C TREML2 GLIPR1L2 STYK1 PPP1R18 PCDHGB7 CHD8 CD200R1L WNT11 RFT1 ESAM OTOG SNAI1 UNC13D NSL1 MRPL17 BNIP5 ECM2
C8B SERPINI2 CHGB CD28 B3GNT4 CCNI DVL3 HOXB9 MZT1 SIK2 BBS9 ZNF426 TMEM127 ST8SIA1 GRK2 NOBOX ZER1 MAPK8IP1 SNX5 WNT3 IRAK4 AMELY CCNT2 NR0B1 TLE3
TMEM91 ISX NDUFB7 MS4A2 HINFP BDKRB1 ZFP62 ARRB1 PDX1 BOD1L1 CHP2 EFNB1 PITPNM1 PCGF1 TIGD5 ZNF687 NYAP2 MAP7D1 VMAC TMC8 TRIM3 BLNK TNFSF13B NIT1 TBX10
SLC2A10 SUZ12 GLTPD2 IWS1 ZFP36L1 FNDC8 EPPIN-WFDC6 COX4I2 ZBTB26 ACKR5 C12orf42 NME8 PELP1 RHOQ TNFSF12 ZIC2 NUMBL PLEKHG6 TCF20 TAS2R31 TEX13A OR51S1 RFTN2 RIMKLA WNK2
CCDC14 FUNDC2 PSTK PIM1 XYLB KRT4 CYSRT1 SERPINA5 DOCK9 SAP130 FBXW8 BMP8A MARCHF3 SPRR3 CHD7 PDHX SLC36A3 SUSD6 LKAAEAR1 RBM39 DVL2 ZNF717 RIMS1 STEAP4 SRGAP2
FAM219B A4GNT DUSP5 OR4D6 TATDN2 NFIC WDR76 CORIN MRTFB FOXH1 NFIA UBE2V2 CADM3 CA7 SPATA31G1 ZNF354C PDCD10 GPR156 AADACL4 SIAE VSIG4 LY6G6C TDRD9 PRKAG1 MS4A1
MRPS24 PHF10 SOBP MALT1 HHATL CDC37 CALN1 SYNDIG1L ESRRB CLEC16A RBM20 INSM1 SNRNP40 TNFRSF13B TDRP TMEM154 NREP SH2B1 PLAG1 DTNBP1 AP5S1 VEGFC ST3GAL2 RFC2 REN
ELAVL3 SLC36A1 STK11 NCKAP5 PTCD3 DNAJA4 ARL13A CCDC17 KCNJ9 ST8SIA2 ANXA9 KHDC4 ARHGAP33 HEATR5B SERPINB9 PROM2 KCNC1 SDHAF3 MMP24 CETN2 ABCC10 CCPG1 ATXN7L1 WSCD2 PRXL2C
SHPRH PTGIR PAGR1 RGL3 PCNX4 COG7 PRELID2 SLC7A8 ZNF710 ADAM2 C1orf116 CXXC5 PRM3 CDK8 COL18A1 SEC14L3 CCDC85A PGM3 TRIM14 OTUD7B CFAP263 EPHA2 PMM2 VGLL3 FNBP1
AHR INPP5B ASPH NR1I2 PLA2G7 HES2 BANF1 CASZ1 PYCR1 COX6B2 CISD3 STK36 XK SMC1B FERRY3 SOAT1 MID1IP1 GFY NUP37 IER3IP1 BOLA3 CCL20 OR1M1 INHBB PPM1B
GALNT15 KCNK10 NOL8 KYNU HSD17B12 IFT20 BAX MARCHF4 GID8 TAX1BP3 UFM1 CD300A INO80C GNG5 TTC39B COQ6 COL5A3 PLA2G4E RASGRP4 TPCN1 MYADM C3orf18 TMEM177 PITRM1 NFE2
DNM3 PSPC1 CARD6 BAZ1B SFXN4 GRIK2 ACOX2 IFNB1 CHST14 IGF2BP2 WIPF1 DIDO1 TRIML1 ELOVL4 TBX4 ZBTB46 SKI ADGRF2P C6orf47 CRACR2A NUP188 GSTM5 IGLON5 TMEM234 AMER3
RNF112 MRM1 RAC2 C15orf61 SLC25A19 TEAD1 UBL7 EIF3J MYBPC1 SOWAHB MUC6 FOXP3 CHST2 RRP1B JPT2 CCDC126 MRPL1 SMOX MTCH2 MMRN2 APEX2 KLF3 LURAP1 LRRC8A MLST8
ANKS1A KNDC1 LHX9 TMEM174 PSMB3 CHERP BZW2 MICALL1 SPHK2 PALM SALL2 HYLS1 ZMIZ1 CIMIP6 PRPF38B NCOA3 KATNB1 ANAPC11 INPP5E SCIN TMEM132A ANKRD60 LRRC59 SELENOI CDK16
CDC42BPA CBLB MCEE ITIH4 E2F7 ARMC7 MESP2 TNNI2 PSORS1C2 ITPRIPL2 PLA2G5 CNOT11 SKA1 NEUROD2 VWC2 DRC5 DNAJC12 ARMH4 SNRK AKT2 FBLN5 GRID2 SELENON TKFC CEP295NL
DAB1 FAM78A SYNRG MMP19 BOP1 PRKD1 COQ10A FGF1 DPF3 CENPI LEMD2 MTUS2 NALF1 PCDHB11 MPP3 ZC3H4 VAX2 SERPINA9 CA4 PEX10 CHN2 FLVCR1 CKM TOR3A RPS6KA1
POLR3GL CNOT2 SYNE1 ZFTRAF1 PSCA BTNL9 PDCD2 ARFGAP1 DPY19L2 TXLNA DGKK A3GALT2 XCR1 SH2D1B ACTR6 NEUROD1 FGF14 PEX13 PLA2G2E ADGRG3 APPL2 C18orf32 APOLD1 CPXCR1 CBLN1
TAF1C CLEC6A TPST2 SEL1L GP6 CARD9 YKT6 CILK1 CCR8 RRAGB RABGEF1 LNX2 STAP2 ATXN2 CELF4 C1orf21 FABP2 SKA2 ANKDD1B ZBTB37 RTL4 ACSL4 NXPH4 UBE2G1 UBN2
ETV1 ANKRD40 PTAR1 ATP4A RAB10 CBLN3 ZFP91 COG6 IQGAP3 PIDD1 TMEM184C TBC1D4 FCGR1A CCR1 PCF11 ODF2 OR51B6 RTEL1 DDX17 CES4A ETNK2 LPAR4 DUSP10 ZNF787 OSR1
RCAN3 RNF146 MFAP4 TSLIG3A KRT28 EMC7 ADA ASIC1 CEP76 ZBTB42 EIF2AK4 TAS1R2 PCED1A TUSC1 GIT2 FGF5 SAT1 PABIR1 GPR132 EGFL6 THAP12 MAD2L1BP RENBP TIMM8A FIZ1
KCNT1 HOXD8 ZNF658 MNAT1 SLC25A16 OOSP2 POLR1B PARP6 SYBU PKD2L1 BNIP1 ZIC1 OSM LOC100507656 TRIM45 REC8 DGKD AMBN CFL1 FBRSL1 TRAK1 TAS2R14 EFR3A LAMTOR3 MTCL1
EPN3 CCDC117 SMC3 TBC1D7 OR8I2 RDH11 CORO2B YPEL2 ACTR1B CCR5 C6orf136 STXBP5L LRRC39 FOXD3 ABLIM1 MEX3A GNAT3 SCYL2 KYAT3 PAXBP1 RNF19B VASN ADAMTS4 BTG1 C1RL
AARD POP4 GLOD5 FH MYOM2 ATN1 QRFP RBBP4 GPR137C GCKR ALDH6A1 PAX2 FAM107A JMJD1C STK17B LRRCC1 FGF18 SOS2 NBR1 WBP4 GNG13 PCP2 MRPL46 OGDHL NKAIN4
QRSL1 CNKSR3 GJA1 FCMR ANXA6 EXPH5 EBNA1BP2 TREH PGGT1B RELN ZBTB44 PCGF2 KMT2A PLA2G2F SCFD2 MATCAP1 LIAT1 SIX2 CUL5 MTUS1 XKR8 SLC1A6 PLCH2 LDAF1 KY
CDC42EP4 ARHGEF37 PCDHGA8 SHPK NAV2 TTLL5 CDH15 SNRNP200 ICMT METRN PTCHD4 TRPC5 SPATC1 TRPC3 KLHL3 DAZ2 CDKN1B PPHLN1 TULP1 ABTB2 GSKIP ACOT2 CAMK2B TRAF2 ST7
SLC4A4 TIMP4 TAS2R39 ACAT1 KAT6A TMEM217 POLR1E GRM4 DHPS PCSK6 HAUS5 PHACTR4 CACTIN PROK2 MAPK14 JPH2 NUDT21 KHNYN CRHR1 RNF43 SSPOP ACR HBEGF LAMB3 ZNF445
COIL HIPK2 FAM107B SRRT ATP2A3 IRX1 SVOPL C8orf76 PLCB4 SHISAL2B SH3GL1 OR4E2 TJP2 SLC9A3 PVALB ZNF219 UBTD1 GDF10 SRARP PEBP4 LOXL4 CRTC2 S1PR4 ANK3 F5
FADS1 KCNJ12 NOP10 XAB2 OLFML1 FADS6 METTL16 CDH22 CERK PDE5A IGF2R GSPT1 IL16 KERA DGKZ GPR63 SASH1 HELZ ATP1B2 SLC2A1 RGS13 PAN2 UBASH3B CDC20 PID1
SEPTIN12 SVEP1 WHR1 OXSM TFAP2A UBE2W ASTE1 LYPLA1 FOXI2 GKN1 NCK1 GLDN INPP4A LALBA STX1B SMARCD2 ZNF521 FAM117A POU2F1 PFKFB3 NKAIN1 NABP1 CEP72 COL13A1 CBLIF
SFXN5 SLC38A1 TSSK1B PSD2 SAMM50 FAM161B SFI1 RAD9B ZNF317 HPS1 SLC35F1 ATAD2B SYNDIG1 CASQ2 ACER2 BRPF1 GZMH PCDHGB4 PWWP2A PHLDB1 CD37 ITIH2 TCP11X2 DEGS1 GCM1
TAFA3 TRIO SASH3 HDAC8 ASXL1 ARHGEF12 TPRG1 ZNF175 SLC38A9 DMRTB1 SHOX2 THRAP3 LCAT PTH1R DYNLRB2 PHC2 HERPUD2 SMG1 SLC22A4 PPP2R2D ISY1-RAB43 SLC16A8 PRMT9 FKRP ALS2
UBAP1 RHOF OTOL1 RHBG MTSS1 VEGFA NDP PPFIA1 PAX4 NWD1 DFFB TBC1D22B ECE1 ESRRG PDP2 ARB2A LGI3 KRTAP13-2 ATP1A4 RAB4A MS4A3 OR2T6 NPC2 MREG MITD1
FABP12 RAPGEF3 ADGRF3 USP25 MIF4GD ELOVL5 CXCR6 CCR9 PLA2G2D MEDAG WIZ CASP16P NFATC4 POU3F4 IL24 CBLL1 TRMO CABP7 ACKR1 MAST2 USPL1 ABCA13 MAPKAPK2 LIN7A ABCG1
C5orf52 NUP107 TRPT1 LGR6 TADA2B DCST1 SUMO2 PRSS36 EPB41L1 CGRRF1 FERMT1 ZNF691 USP28 ANKRD34B PGPEP1 ATF1 GCNT3 CCDC71L GFM2 HOXC5 PLEKHO1 DCLK2 IL12RB2 CYTH3 ECHDC1
OR1N2 ZCCHC4 PRAM1 ATP6V0D2 LHPP TMEM109 KIT RARS2 NABP2 SEC11C PTPRR SUV39H2 USP36 PCDHGC3 BRD2 STRN3 ROBO4 FSHB CENPE RAB21 TMEM230 GFER SLC31A1 GAL3ST3 CD6
MAN2A2 PRCC ATP4B MICAL3 ADPRHL1 ZCCHC8 ZBTB45 FOXP4 TMEM120A PLA2G4D SYPL1 MAGEH1 SOS1 DNAH7 FKBP5 POMGNT2 GJA5 SYVN1 SMARCE1 CACNG7 MRC2 OLFM4 CUL2 COA5 OCA2
LGALS3 RHOT1 CAVIN4 SIKE1 FSHR HDHD3 PAPPA2 DBI SH2D4B ACADVL GNE SPOUT1 CYP4F12 EBAG9 NUDT12 HGS TMEM145 NLRP10 CDH18 TAX1BP1 ZNF790 SPG11 RBM8A ARAP1 HOXD1
SCARF1 GJC3 TRADD DAPL1 LRCH4 CDK6 RHOD SACK1A DIPK2A GTF2B STK35 KICS2 EN2 SLC35C1 ZKSCAN8 NUMA1 PRDM16 TRMT2B HAPLN1 GSTO1 SETD2 IL17RE DTX1 CDC42EP1 MED12
DHDH MIA2 BHLHE23 ACYP2 CLMP MEGF10 ZFP28 DOK1 TRNAU1AP

Low expression (563):
CA12, SLAMF1, GABRA2, SLC35F5, EDN2, DMWD, SPACA3, HTATIP2, RFC3, EPHA3, CERS5, SAXO1, SFRP4, APLNR, LRATD2, TMEM176A, EAF2, DCC, PNLIP, TWNK, CD180, SPIDR, GPD2, IFT172, ATG9B,
CNTN5, HDGFL2, VAMP5, EGFL7, PSD, P2RY12, NFKB2, ANKRD49, EBI3, AXIN1, TMEM45B, MAN2B1, C19orf53, AGO2, STX1A, FXYD5, PRSS45P, PDE4B, BDNF, HSPA2, TRIM63, CERS4, SINHCAF, FOSL2, BMP10,
STARD3NL, CER1, IGSF1, FTMT, PILRA, BOK, PLIN2, CPVL, CD80, BRCA2, BIN1, TAPBP, RNF183, RTL1, DYDC1, S100A10, SPCS2, LMAN1L, NPHP1, ZNF250, STARD4, RPS27L, RNASET2, ABCB11, GK2,
SUSD2, CA3, LRRC55, MYO1G, EGR1, PLEKHA3, GNGT1, SHOC1, CENPM, PDGFD, MYOT, IL17D, UTP4, AJUBA, CDO1, PCDHA7, RABIF, ZFYVE21, FCGR2B, VPS13C, P2RX1, TGFB1I1, CNN2, MAGT1, SENP7,
TUT1, C1GALT1C1, HTT, AFAP1L1, RASGRP2, SLC30A1, SMURF2, HDAC5, ADH5, GGCX, OLFM2, FCRL5, TMEM79, EXOSC5, CDH13, DOCK6, TMC6, FGFRL1, TTC7A, CCN3, ACOT4, RCN1, MYCBPAP, COL6A2, ARHGDIA,
IGFBP1, NETO1, ARPC3, RXFP3, FLJ22184, UBE3A, HELT, TSPAN32, GALNTL6, CLCC1, B4GALNT2, FFAR3, CALHM5, TWIST2, ERP44, HNMT, CAPZA3, GMPR, CLEC10A, DUSP7, CDKN2C, USP39, HJV, FOXA1, RNASE9,
NEIL1, FNDC9, FZR1, FOXA3, DKK3, ENTPD1, GDPD3, OR4K5, SLC23A1, TRUB2, KCNB1, SYTL5, RALBP1, MTMR10, ZDHHC11, MXD4, NEK8, PRR3, OR6F1, PARVG, WDR38, PHEX, CYB5A, FGF16, BRINP3,
ZNF2, S100A6, IRAG1, BRD3, RPF2, CHMP2A, CRNKL1, ZCCHC18, ZNF296, SELP, FHL5, RBM34, PAMR1, MRPS18C, FBXO25, CHSY3, LZTS3, WDR27, NDC1, CDC14A, SLC33A2, BIRC6, LRATD1, C12orf57, N4BP1,
TAB2, TMEM40, RPL35A, LPL, ZSWIM8, JCAD, CPSF2, RAB40B, HESX1, TNFRSF10A, CFTR, MAP6D1, OPRM1, SLC7A6OS, B4GALT3, CHRNA7, PPP1R1A, TGDS, PMS1, ALKBH3, TMEM273, GOLGA5, FAM171B, TLR9, RPS11,
MAP4K5, NCK2, FZD6, LRRC10, IDH1, CPXM1, PTP4A3, LMNA, FGF4, FIGN, ATF7, LRRC19, ARNT2, NFRKB, PCDH18, TCF3, LRR1, OTULINL, ATOH1, TOP2A, PAPLN, TAC3, NRG3, AFF4, C11orf58,
TCF21, SMAD6, LRRC42, TSSK4, NPR3, SH3TC1, NR2E1, CD3G, SLPI, WDR6, NKAPD1, PGAM1, SNTG2, PDLIM5, AMHR2, IGDCC3, NPTX2, UBE2Q2, FARSA, TP53BP1, PPAN, HDGFL3, ICAM2, SLFN5, CBLN2,
SNCAIP, ANGPTL3, MEGF8, NUP58, SSPN, PLPP2, EIF3H, CD300LD, TNFRSF25, C1S, EYA2, MMP7, ART5, IRGC, CALCB, ARL16, GOLGA7, ASGR2, PDE1A, HMBS, SIM2, CAVIN2, PTGS2, CTSS, TMEM50A,
EFTUD2, ZNF366, SMARCA4, SPATA9, USP29, EEF1A1, HERC1, SMARCA5, AIPL1, PLA2G1B, RPL27A, SERPINA12, SCN3B, JPT1, GRN, MSLN, PKMYT1, KCNK2, PITX1, GABRR1, ADSS2, TFE3, CCDC80, NFKBID, KMT2B,
ZNRF1, CHFR, SNX9, NUP205, SYF2, UPF3A, FABP4, DDX39B, PRMT1, ADHFE1, TMEM168, ATP8A1, CASD1, ACTN2, ATP6V1E1, BRK1, NEO1, PRELID1, CDC16, IL21, NR5A1, CDC42EP3, KCNA5, CRYBB1, SRMS,
GABRA4, HAP1, HNF4A, GALNT14, AARSD1, ACTN1, GNGT2, UBAP2, HTR1A, OBI1, NPY1R, NPB, FAM228A, RAB2A, ANKRD39, SOX12, PHACTR1, CASP8, BRWD1, ABI2, KDM4C, SET, ARHGAP23, AP1G1, LY9,
AK2, GABRB3, SDF4, ADCY6, HAL, MEST, CYP1B1, SLF2, RNF180, ANPEP, CMBL, CENPB, VPS35, BZW1, LENG9, KIF15, OR11H6, XIRP2, KCNJ2, BPIFB6, INSL5, PNMT, NME5, MEOX2, DAPK1,
MAN2B2, DONSON, HACD2, ANKRD10, HOXC6, NUP160, IL1RN, TCERG1L, GFI1, KBTBD4, GPX3, SREBF2, PTGS1, PDPK1, TLE4, SBF2, FUBP3, MATK, PCDHA1, BTBD16, CNMD, KPNB1, PTPRH, HMGB4, PRRC2B,
HNRNPUL2, GC, SH3PXD2B, MED1, RBP4, CARTPT, KCNH8, ALDH1A2, PPP6C, PPIA, IL33R, MYCBP2, CNGB3, STOX1, C19orf38, ZNF569, GPX5, MIEF2, FMO1, SFT2D2, RNF152, TRPC4, EPB41L4B, EMP2, TTC9C,
CMSS1, GDF15, ANKRD6, TNFRSF14, CHSY1, KCNB2, ZNF689, GPR107, CNTNAP4, BIK, MBOAT7, AGXT2, VPS11, FAM3C, FUT7, YARS2, ZMYND15, TMTC4, CRABP2, CERT1, S100PBP, WRNIP1, ALDOB, ANO2, SEC61B,
DRD2, NXPH1, MTFP1, NEK3, FOXJ3, NOD1, ENC1, SBF1, CHEK2, MAN2C1, SPRED3, GPR85, ZFYVE16, THSD7B, VEZF1, GRM7, MCM3AP, RPS6KA4, FCN1, FAM50A, PCCA, RPS15A, RPS14, COL24A1, TNFRSF13C,
ZFP36, FCHO2, RHOV, TXNDC17, PCDHA9, GPR22, ZSWIM9, MGAT4C, EIF3D, CACNA1E, LYPD6, CD163, CFAP36, KIF2C, SCML4, KIAA0753, PNRC1, COMMD10, DNAAF5, SIRT1, EPCAM, BAIAP3, AGL, ASCL1, SUPT6H,
STYXL2, FBXO10, RNF138, TPPP, PSME1, NUDT14, GYS2, DNAJC14, IL36R, ICA1L, RPL19, ESD, STMN1, MARCKSL1, IFT54, FZD10, GPRASP3, FTCD, TSLP, RNPEP, ARVCF, SHISA9, ADAMTS9, CNGA4, APOA1,
SLC22A17, SAG, BBS7, PRR16, KEAP1, BPI, DMTF1, MOSPD3, ZNF483, SHOC2, RNASE2, NHERF4, KLHL36

Gene set: dorsolateral part of Lat
